# chemosensory behavior

Organism: Homo sapiens
Source: Harmonizome dataset GO Biological Process Annotations 2015
Set type: biological process

Behavior that is dependent upon the sensation of chemicals. (Gene Ontology, GO_0007635)

Genes (13):
CASR, CHD7, DRD4, GJB4, GRIN1, OBP2B, PRKCG, SHANK1, TAS2R1, TAS2R5, TRPV1, UBR3, WFS1

Link: http://amigo.geneontology.org/amigo/term/GO:0007635
